microRNA set: RP11-667K14.3
Species: Homo sapiens
Database: miEAA, NPInter mature

microRNAs (4):
- hsa-miR-377-3p
- hsa-miR-329-3p
- hsa-miR-362-5p
- hsa-miR-425-5p
